# actin-mediated cell contraction

Organism: Sus scrofa
Source: Gene Ontology annotations
Aspect: biological process
Evidence codes: IEA electronic annotation

The actin filament-based process in which cytoplasmic actin filaments slide past one another resulting in contraction of all or part of the cell body.

Genes annotated directly (1):
- EMP2 (epithelial membrane protein 2): involved in, IEA

Further genes annotated to more specific terms (28):
ACTC1, ANK2, CACNA1C, CACNA2D1, CCDC88C, CDK5RAP1, EPDR1, KCNE1, KCNE2, KCNE4, KCNE5, KCNH2, KCNJ2, KCNJ5, KCNJ8, KCNQ1, LUZP1, MYH7, MYL6, PKP2, QKI, SCN1B, SCN2B, SCN3B, SCN4B,
TNNC1, TNNT2, VIL1

Identifier: GO:0070252
Parent terms: is a actin filament-based movement
Child terms with annotated genes: apical constriction (2); actin-myosin filament sliding (4); cytoplasmic actin-based contraction involved in cell motility (1); cardiac muscle cell contraction (19); myofibroblast contraction (2)
